Compounds and their targets, Probes & Drugs
Organism: Homo sapiens

PD 173212: CACNA1B (biochemical pActivity 7.4)
ZICONOTIDE: CACNA1B (blocker, antagonist; biochemical pActivity 9.0; cellular pActivity 6.26; drug target); CACNA1A (antagonist; biochemical pActivity 6.3)
TROX-1: CACNA1B (blocker; biochemical pActivity 5.9)
C2230: CACNA1B (blocker; biochemical pActivity 6.0)
CNV-2197944: CACNA1B (blocker; drug target)
MONIRO-1: CACNA1B (cellular pActivity 4.47); CACNA1H (cellular pActivity 5.77)
PD179471: CACNA1B (cellular pActivity 5.22); CACNA2D1 (cellular pActivity 5.22); CACNB1 (cellular pActivity 5.22)
PD179467: CACNA1B (cellular pActivity 5.3); CACNA2D1 (cellular pActivity 5.3); CACNB1 (cellular pActivity 5.3)
PD-29361: CACNA1B (cellular pActivity 5.36)
PD119757: CACNA1B (cellular pActivity 6.12); CACNA1C (cellular pActivity 5.5)
OMEGA-CONOTOXIN GVIA: CACNA1B (cellular pActivity 7.55)
SDZ-202 791 S(+): CACNA1C (activator); CACNA1S (activator)
diltiazem: CACNA1C (antagonist; biochemical pActivity 6.63)
(-)-devapamil: CACNA1C (antagonist; biochemical pActivity 8.2)
Nav1.8-IN-14: CACNA1C (biochemical pActivity 4.57); NR1I2 (biochemical pActivity 4.64); SCN10A (biochemical pActivity 7.33; cellular pActivity 7.38)
Quinoline derivative 6: CACNA1C (biochemical pActivity 4.66); GRM3 (cellular pActivity 5.11); GRM2 (biochemical pActivity 7.92; cellular pActivity 7.94)
PD191622: CACNA1C (biochemical pActivity 4.66); NS5B (cellular pActivity 8.62)
PD189775: CACNA1C (biochemical pActivity 4.7); EPHX2 (biochemical pActivity 8.3)
PD191718: CACNA1C (biochemical pActivity 4.75); NS5B (cellular pActivity 8.32)
PD191621: CACNA1C (biochemical pActivity 4.75); NS5B (cellular pActivity 8.5)
PD134271: CACNA1C (biochemical pActivity 4.82); BTK (biochemical pActivity 7.77; cellular pActivity 9.0)
PD134262: CACNA1C (biochemical pActivity 4.82); KCNH2 (biochemical pActivity 4.58); BTK (biochemical pActivity 8.54; cellular pActivity 9.52)
PD189470: CACNA1C (biochemical pActivity 4.82); KCNH2 (biochemical pActivity 5.1); EPHX2 (biochemical pActivity 8.15; cellular pActivity 8.15)
Cyclocurcumin: CACNA1C (biochemical pActivity 4.85); CACNA1D (biochemical pActivity 4.85); CACNA1S (biochemical pActivity 4.85)
PD134269: CACNA1C (biochemical pActivity 4.89); BTK (biochemical pActivity 7.75; cellular pActivity 10.0)
PD189811: CACNA1C (biochemical pActivity 4.96); EPHX2 (biochemical pActivity 6.92; cellular pActivity 5.66)
PD134267: CACNA1C (biochemical pActivity 5.1); BTK (biochemical pActivity 7.7; cellular pActivity 9.4)
FOSTEDIL: CACNA1C (biochemical pActivity 6.06)
R-56865: CACNA1C (biochemical pActivity 6.12)
CP-060: CACNA1C (biochemical pActivity 7.21)
MDL12330A (parent): CACNA1C (biochemical pActivity 7.34)
PREGABALIN: CACNA1C (biochemical pActivity 7.64); CACNA2D1 (biochemical pActivity 7.64); CACNB3 (biochemical pActivity 7.64)
DEVAPAMIL: CACNA1C (biochemical pActivity 7.69)
(R)-Nicardipine: CACNA1C (biochemical pActivity 8.15); CACNA1D (biochemical pActivity 8.15); CACNA1S (biochemical pActivity 8.15)
CHANGROLIN: CACNA1C (cellular pActivity 4.13)
SULCARDINE: CACNA1C (cellular pActivity 4.16)
Falcarinol: CACNA1C (cellular pActivity 4.38); CACNA2D1 (cellular pActivity 4.38); CACNB2 (cellular pActivity 4.38)
TEMIVERINE: CACNA1C (cellular pActivity 4.57)
PD128548: CACNA1C (cellular pActivity 4.63); CACNA1D (cellular pActivity 4.63); CACNA1S (cellular pActivity 4.63)
HEPTAMINOL: CACNA1C (cellular pActivity 4.82)
